# FSTL1

Organism: Homo sapiens
Source: miEAA, NPInter mature

microRNAs (112):
hsa-miR-1183, hsa-miR-1271-5p, hsa-miR-1323, hsa-miR-137-3p, hsa-miR-142-3p, hsa-miR-149-3p, hsa-miR-15a-3p, hsa-miR-15b-3p, hsa-miR-16-1-3p, hsa-miR-16-2-3p, hsa-miR-1827, hsa-miR-186-3p, hsa-miR-18a-3p, hsa-miR-18b-5p, hsa-miR-195-3p, hsa-miR-196b-3p, hsa-miR-200b-3p, hsa-miR-200c-3p, hsa-miR-205-3p, hsa-miR-2115-3p, hsa-miR-22-3p, hsa-miR-2355-5p, hsa-miR-25-3p, hsa-miR-29a-3p, hsa-miR-29b-2-5p,
hsa-miR-29c-3p, hsa-miR-302b-3p, hsa-miR-3065-3p, hsa-miR-3119, hsa-miR-3122, hsa-miR-3137, hsa-miR-3161, hsa-miR-3163, hsa-miR-3166, hsa-miR-3185, hsa-miR-3194-5p, hsa-miR-32-3p, hsa-miR-328-3p, hsa-miR-340-3p, hsa-miR-34b-3p, hsa-miR-363-3p, hsa-miR-367-3p, hsa-miR-369-3p, hsa-miR-374a-3p, hsa-miR-374b-3p, hsa-miR-424-3p, hsa-miR-4282, hsa-miR-4283, hsa-miR-429, hsa-miR-4298,
hsa-miR-4299, hsa-miR-431-3p, hsa-miR-4330, hsa-miR-449c-3p, hsa-miR-4735-5p, hsa-miR-483-3p, hsa-miR-485-3p, hsa-miR-497-3p, hsa-miR-500a-3p, hsa-miR-501-3p, hsa-miR-502-3p, hsa-miR-503-5p, hsa-miR-509-3-5p, hsa-miR-512-3p, hsa-miR-518a-3p, hsa-miR-518d-3p, hsa-miR-518e-3p, hsa-miR-518f-3p, hsa-miR-519a-3p, hsa-miR-519b-3p, hsa-miR-519c-3p, hsa-miR-520b-3p, hsa-miR-520c-3p, hsa-miR-520d-5p, hsa-miR-520e-3p,
hsa-miR-520f-3p, hsa-miR-522-3p, hsa-miR-523-3p, hsa-miR-526a-5p, hsa-miR-527, hsa-miR-532-3p, hsa-miR-539-3p, hsa-miR-539-5p, hsa-miR-545-3p, hsa-miR-548a-3p, hsa-miR-548d-3p, hsa-miR-548e-3p, hsa-miR-548f-3p, hsa-miR-548l, hsa-miR-548n, hsa-miR-548o-3p, hsa-miR-548p, hsa-miR-548t-5p, hsa-miR-548x-3p, hsa-miR-554, hsa-miR-570-3p, hsa-miR-581, hsa-miR-615-3p, hsa-miR-630, hsa-miR-645,
hsa-miR-646, hsa-miR-656-3p, hsa-miR-663b, hsa-miR-6838-5p, hsa-miR-7-1-3p, hsa-miR-7-2-3p, hsa-miR-708-3p, hsa-miR-889-3p, hsa-miR-9-3p, hsa-miR-92a-1-5p, hsa-miR-92b-3p, hsa-miR-96-3p
